# mitochondrial complex IV deficiency nuclear type 25

Organism: Homo sapiens
Source: Rat Genome Database disease ontology annotations
Evidence codes: IAGP association of genotype and phenotype

An autosomal recessive mitochondrial disorder characterized by neonatal encephalopathy, hypertrophic cardiomyopathy, lactic acidosis, failure to thrive, and axonal polyneuropathy, caused by homozygous mutation in the COX18 gene on chromosome 4q13.

Genes annotated directly (1):
- COX18 (cytochrome c oxidase assembly factor COX18): IAGP from OMIM

Identifier: DOID:9009423
Synonyms: MC4DN25
Parent terms: is a cytochrome-c oxidase deficiency disease
